protein lysine deacetylase activity
Canis lupus familiaris, Gene Ontology annotations

Catalysis of the reaction: Removal of an acetyl group from a lysine residue in a protein.

Identifier: GO:0033558
Synonyms: protein deacetylase activity
Parent terms: is a deacetylase activity; is a catalytic activity, acting on a protein
Child terms with annotated genes: histone deacetylase activity (18); tubulin deacetylase activity (2)
Aspect: molecular function
Evidence codes: IEA electronic annotation

Genes annotated directly: enables, IEA (8):
- HDAC1 (histone deacetylase 1)
- HDAC10 (histone deacetylase 10)
- HDAC2 (histone deacetylase 2)
- HDAC3 (histone deacetylase 3)
- HDAC4 (histone deacetylase 4)
- HDAC6 (histone deacetylase 6)
- HDAC8 (histone deacetylase 8)
- SIRT3 (sirtuin 3)

Further genes annotated to more specific terms (10):
SIRT2, SIRT4, SIRT7, HDAC11, SIRT1, HDAC9, SIRT6, MTA2, HDAC5, HDAC7
